PRR3
Homo sapiens, miEAA, NPInter mature

microRNAs (33):
hsa-miR-195-3p, hsa-miR-23a-3p, hsa-miR-424-5p, hsa-miR-186-3p, hsa-miR-3681-3p, hsa-miR-374c-5p, hsa-miR-502-5p, hsa-miR-15b-5p, hsa-miR-365a-3p, hsa-miR-503-3p, hsa-miR-27b-3p, hsa-miR-330-3p, hsa-miR-23c, hsa-miR-29b-2-5p, hsa-miR-130a-3p, hsa-miR-145-3p, hsa-miR-301b-3p, hsa-miR-31-5p, hsa-miR-381-3p, hsa-miR-224-5p, hsa-miR-491-3p, hsa-miR-501-3p, hsa-miR-497-3p, hsa-miR-615-3p, hsa-miR-29a-5p,
hsa-miR-16-1-3p, hsa-miR-6835-3p, hsa-miR-301a-3p, hsa-miR-23b-3p, hsa-miR-543, hsa-miR-216a-3p, hsa-miR-365b-3p, hsa-miR-613
